Phanerodontia chrysosporium: curated Gene Ontology annotations
Source: UniProt-GOA
Evidence codes: EXP inferred from experiment; IDA direct assay

1,5-anhydro-D-fructose dehydratase activity (molecular function, GO:0033992)
- P84193 (Aldos-2-ulose dehydratase): enables, EXP PMID:15716041

NADPH-hemoprotein reductase activity (molecular function, GO:0003958)
- CYP505D6 (Self-sufficient cytochrome P450 monooxygenase CYP505E3): enables, EXP PMID:30171007

aldehyde oxidase activity (molecular function, GO:0004031)
- GLX (Aldehyde oxidase GLOX): enables, IDA PMID:3553159

aldos-2-ulose dehydratase activity (molecular function, GO:0033991)
- P84193: enables, EXP PMID:15716041; enables, EXP PMID:22330145

beta-glucosidase activity (molecular function, GO:0008422)
- BGL1A (Beta-glucosidase 1A): enables, IDA PMID:16896601

cellobiose glucosidase activity (molecular function, GO:0080079)
- BGL1A: enables, IDA PMID:18023045
- BGL1B (Beta-glucosidase 1B): enables, IDA PMID:16896601; enables, IDA PMID:18023045

cellulase activity (molecular function, GO:0008810)
- Eg5A (Manganese dependent endoglucanase Eg5A): enables, EXP PMID:26173955

hydro-lyase activity (molecular function, GO:0016836)
- P84193: enables, IDA PMID:15716041

isomerase activity (molecular function, GO:0016853)
- P84193: enables, IDA PMID:15716041

oxidoreductase activity, acting on paired donors, with incorporation or reduction of molecular oxygen, reduced flavin or flavoprotein as one donor, and incorporation of one atom of oxygen (molecular function, GO:0016712)
- CYP505D6: enables, EXP PMID:30171007

xylan 1,4-beta-xylosidase activity (molecular function, GO:0009044)
- Xyl5 (Beta-xylosidase): enables, EXP PMID:25300189

extracellular region (cellular component, GO:0005576)
- Eg5A: located in, EXP PMID:15888348
- GLX: located in, IDA PMID:7592374

cellulose catabolic process (biological process, GO:0030245)
- BGL1A: involved in, IDA PMID:16896601; involved in, IDA PMID:18023045
- BGL1B: involved in, IDA PMID:16896601; involved in, IDA PMID:18023045

hydrogen peroxide biosynthetic process (biological process, GO:0050665)
- GLX: involved in, IDA PMID:3553159
